microRNA set: STX7
Species: Homo sapiens
Database: miEAA, miRTarBase mature

microRNAs (68):
hsa-let-7f-2-3p, hsa-miR-1185-1-3p, hsa-miR-1185-2-3p, hsa-miR-1228-3p, hsa-miR-1250-3p, hsa-miR-153-5p, hsa-miR-1827, hsa-miR-192-3p, hsa-miR-192-5p, hsa-miR-193b-3p, hsa-miR-215-5p, hsa-miR-216b-3p, hsa-miR-26a-1-3p, hsa-miR-26a-2-3p, hsa-miR-27a-5p, hsa-miR-30a-5p, hsa-miR-3163, hsa-miR-377-3p, hsa-miR-377-5p, hsa-miR-382-3p, hsa-miR-3929, hsa-miR-410-3p, hsa-miR-4320, hsa-miR-4438, hsa-miR-4468,
hsa-miR-4478, hsa-miR-4480, hsa-miR-4482-3p, hsa-miR-455-3p, hsa-miR-4649-3p, hsa-miR-4722-5p, hsa-miR-4768-3p, hsa-miR-4776-3p, hsa-miR-4789-5p, hsa-miR-4793-3p, hsa-miR-4799-5p, hsa-miR-485-5p, hsa-miR-5089-5p, hsa-miR-543, hsa-miR-548av-5p, hsa-miR-548k, hsa-miR-548n, hsa-miR-5582-5p, hsa-miR-5690, hsa-miR-600, hsa-miR-6086, hsa-miR-647, hsa-miR-6499-3p, hsa-miR-6516-5p, hsa-miR-665,
hsa-miR-6731-3p, hsa-miR-6746-5p, hsa-miR-6757-5p, hsa-miR-6771-5p, hsa-miR-6793-3p, hsa-miR-6807-5p, hsa-miR-6808-5p, hsa-miR-6842-3p, hsa-miR-6871-5p, hsa-miR-6884-5p, hsa-miR-6893-5p, hsa-miR-7151-3p, hsa-miR-7160-5p, hsa-miR-7977, hsa-miR-8054, hsa-miR-8485, hsa-miR-890, hsa-miR-940
